nuclear-transcribed mRNA catabolic process, nonsense-mediated decay (GO:0000184)
Caenorhabditis elegans, WormEnrichr library GO Biological Process AutoRIF Predicted zscore

Set type: genes predicted for the term from their co-expression with genes already linked to it

Genes (200):
afd-1, ama-1, apc-17, apr-1, arid-1, attf-3, B0511.12, baz-2, bet-1, bltp-2, C06A5.3, C06B8.7, C50F2.2, cam-1, cbp-1, cdh-3, cdh-4, ced-5, ced-7, ceh-44, chd-7, cip-2A, citk-1, citk-2, clh-5,
clr-1, cmtr-1, cnk-1, cnt-2, crb-1, csk-1, daf-1, daf-15, ddr-2, depd-5, dgk-4, din-1, dip-2, dpy-21, dpy-22, ebax-1, egl-27, emb-5, F14B4.1, F39C12.1, F46H5.4, F54B3.1, F55F10.1, fhip-1, fnip-2,
gei-8, gex-3, gldi-3, grdn-1, gsox-1, hecd-1, him-1, hmp-1, hmp-2, hmr-1, hrpu-1, kin-18, lam-3, larp-1, lat-1, let-363, let-418, let-502, let-526, let-711, let-765, lin-13, lin-36, lin-38, lin-59,
lin-7, lpd-3, lrp-2, lst-6, M01B12.4, M03C11.3, maco-1, magu-1, mask-1, mbk-2, mcd-1, mel-11, mel-28, mes-4, met-2, mig-38, mrck-1, mtk-1, mtm-3, mtm-5, nhl-2, nmy-2, npp-14, npp-21, npp-3,
npp-7, nurf-1, par-3, par-4, pdzd-8, phka-1, phkb-1, picd-1, pis-1, plx-1, pole-1, pop-1, ppm-1.D, pqe-1, pqn-20, pqn-41, pqn-80, pqn-87, prp-8, ptp-3, rbc-2, rbm-12, rbm-26, rbr-2, rhgf-3,
rig-4, rin-1, rom-4, sam-10, sas-1, sax-3, sax-7, scc-3, scpr-1, sdc-3, sel-2, set-16, set-19, sin-3, sma-1, smc-3, smc-4, smk-1, smp-1, snf-6, snrp-200, snx-13, spat-3, spc-1, src-1,
srgp-1, ssl-1, sumv-1, sup-17, sup-37, sur-2, swsn-4, swsn-7, syd-2, T11G6.5, T24B8.7, taf-1, taf-6.2, tbc-9, tcer-1, ten-1, tftc-1, thoc-2, tim-1, tmem-131, tol-1, top-2, tra-2, tres-1, trpp-9,
trr-1, tsct-2, ttc-17, ubr-4, ubr-5, unc-40, unc-70, unc-71, utp-20, vab-1, vps-11, vps-13D, vps-50, wnk-1, xrn-1, Y32H12A.8, Y50D7A.8, Y60A3A.11, Y71G12B.13, Y79H2A.3, Y92H12BR.7, zfp-1, ZK688.5, ztf-20, zyg-9
